Organism: Homo sapiens
Source: TFLink, small-scale evidence

Targets (16):
- CRABP2 (cellular retinoic acid binding protein 2): chromatin immunoprecipitation assay, inferred by curator [GTRD, HTRI, PAZAR, ReMap, TRRUST]; PMID 29126285, 20629094, 17187826, 18971253, 27924024, 29087512 and 1 more
- ESR1 (estrogen receptor 1): chromatin immunoprecipitation assay, inferred by curator [FANTOM4_via_DoRothEA, GTRD, HTRI, IntAct_via_DoRothEA, PAZAR, ReMap, TRED, TRRUST]; PMID 19458056, 29126285, 24234451, 20629094, 7891714, 20211142 and 9 more
- GREB1 (growth regulating estrogen receptor binding 1): chromatin immunoprecipitation assay, inferred by curator [GTRD, HTRI, IntAct_via_DoRothEA, PAZAR]; PMID 24234451, 20629094, 25303530, 18971253, 27924024, 22900683
- RET (ret proto-oncogene): chromatin immunoprecipitation assay, inferred by curator [GTRD, HTRI, PAZAR, ReMap, TRRUST]; PMID 22878616, 29126285, 20629094, 18971253, 27924024, 29087512 and 1 more
- CSTA (cystatin A): electrophoretic mobility shift assay, inferred by curator [HTRI, TRED, TRRUST]; PMID 11095974, 17202159, 29087512, 22900683
- CDKN1A (cyclin dependent kinase inhibitor 1A): chromatin immunoprecipitation assay, inferred by curator [GTRD, PAZAR, TRRUST]; PMID 29087512, 18971253, 27924024, 22371483
- MYC (MYC proto-oncogene, bHLH transcription factor): chromatin immunoprecipitation assay, inferred by curator [GTRD, HTRI, IntAct_via_DoRothEA, PAZAR, ReMap]; PMID 29126285, 24234451, 20629094, 25303530, 18971253, 27924024 and 1 more
- TFF1 (trefoil factor 1): chromatin immunoprecipitation assay, inferred by curator [GTRD, IntAct_via_DoRothEA, PAZAR, ReMap]; PMID 29126285, 24234451, 25303530, 18971253, 27924024
- FOXA1 (forkhead box A1): chromatin immunoprecipitation assay, inferred by curator [GTRD, HTRI, IntAct_via_DoRothEA, PAZAR, ReMap]; PMID 29126285, 24234451, 20629094, 18971253, 27924024, 24835590 and 1 more
- FREM2 (FRAS1 related extracellular matrix 2): chromatin immunoprecipitation assay, inferred by curator [GTRD, HTRI, IntAct_via_DoRothEA, PAZAR, ReMap]; PMID 29126285, 24234451, 20629094, 18971253, 27924024, 24835590 and 1 more
- MMP2 (matrix metallopeptidase 2): chromatin immunoprecipitation assay, inferred by curator [GTRD, PAZAR, TRRUST]; PMID 29087512, 18971253, 27924024, 19853299
- ERBB2 (erb-b2 receptor tyrosine kinase 2): chromatin immunoprecipitation assay, inferred by curator [GTRD, PAZAR, ReMap, TRRUST]; PMID 10645007, 29126285, 18971253, 27924024, 29087512
- GPX1 (glutathione peroxidase 1): chromatin immunoprecipitation assay, inferred by curator [GTRD, ReMap, TRRUST]; PMID 22964634, 29087512, 29126285, 27924024
- ECM1 (extracellular matrix protein 1): chromatin immunoprecipitation assay, inferred by curator [GTRD, PAZAR, ReMap, TRRUST]; PMID 29126285, 17187826, 18971253, 27924024, 24023917, 29087512
- FOXC1 (forkhead box C1): chromatin immunoprecipitation assay, inferred by curator [GTRD, IntAct_via_DoRothEA, PAZAR, ReMap]; PMID 29126285, 24234451, 25303530, 18971253, 27924024
- SULT1E1 (sulfotransferase family 1E member 1): inferred by curator [PAZAR, TRRUST]; PMID 17187826, 29087512, 18971253

Transcription factor: TFAP2C (transcription factor AP-2 gamma)
